Phenotype: decreased heart ventricle muscle contractility
Species: Rattus norvegicus
Database: Rat Genome Database, Mammalian Phenotype annotations
Description: reduced ability of the heart ventricle muscle to shorten or to develop increased tension, often measured by ventricular ejection fraction volume
Identifier: MP:0005598
Synonyms: decreased ventricle muscle contractility; impaired ventricle muscle contractility; reduced ventricle muscle contractility
Parent terms: is a decreased cardiac muscle contractility

Genes whose perturbation gives this phenotype (2):
- Sh2b3 (SH2B adaptor protein 3): PMID:25628389
- Il36rn (interleukin 36 receptor antagonist): PMID:32048631
